Organism: Danio rerio
Source: Gene Ontology annotations
Aspect: biological process
Evidence codes: IBA biological aspect of ancestor; IEA electronic annotation

Genes annotated directly (2):
- triap1 (TP53 regulated inhibitor of apoptosis 1): involved in, IBA
- stard7 (StAR related lipid transfer domain containing 7): involved in, IEA

GO term: intermembrane phospholipid transfer
The transport of phospholipids between membranes in which a phospholipid molecule is transported through an aqueous phase from the outer leaflet of a donor membrane to the outer leaflet of an acceptor membrane.
Identifier: GO:0120010
Parent terms: is a phospholipid transport; is a intermembrane lipid transfer
